Gene set: RECOMBINANT VASCULAR ENDOTHELIAL GROWTH FACTOR
Species: Homo sapiens
Database: Harmonizome dataset DGIdb Drug Targets 2026
Link: https://dgidb.org/results?searchType=drug&searchTerms=RECOMBINANT VASCULAR ENDOTHELIAL GROWTH FACTOR
Set type: drug
Association: protein-drug associations by data aggregation and curation
Measurement: association by data aggregation

Genes (14):
TP73 ANGPT2 MYOD1 CCN2 PTGES VHL TERT NOS2 FYN NRG1 TGM2 PRL PIK3CG TP53
